microRNA set: cell-cell adhesion mediated by integrin (GO:0033631)
Species: Homo sapiens
Database: miEAA, GO Annotations indirect mature

microRNAs (156):
hsa-miR-106a-5p, hsa-miR-106b-5p, hsa-miR-1180-5p, hsa-miR-122-3p, hsa-miR-1228-3p, hsa-miR-124-3p, hsa-miR-1247-3p, hsa-miR-1252-3p, hsa-miR-125a-5p, hsa-miR-126-3p, hsa-miR-126-5p, hsa-miR-1270, hsa-miR-1295b-3p, hsa-miR-130b-3p, hsa-miR-1323, hsa-miR-134-5p, hsa-miR-138-2-3p, hsa-miR-140-5p, hsa-miR-143-3p, hsa-miR-150-5p, hsa-miR-15a-5p, hsa-miR-15b-5p, hsa-miR-16-5p, hsa-miR-17-5p, hsa-miR-181a-5p,
hsa-miR-181b-5p, hsa-miR-181c-5p, hsa-miR-181d-5p, hsa-miR-183-3p, hsa-miR-183-5p, hsa-miR-184, hsa-miR-185-5p, hsa-miR-186-5p, hsa-miR-1910-5p, hsa-miR-192-5p, hsa-miR-195-5p, hsa-miR-1976, hsa-miR-20a-5p, hsa-miR-20b-5p, hsa-miR-2114-5p, hsa-miR-215-5p, hsa-miR-218-5p, hsa-miR-221-5p, hsa-miR-223-3p, hsa-miR-2278, hsa-miR-23a-3p, hsa-miR-25-3p, hsa-miR-26b-5p, hsa-miR-29a-3p, hsa-miR-29b-3p,
hsa-miR-29c-3p, hsa-miR-30a-5p, hsa-miR-30b-5p, hsa-miR-30c-5p, hsa-miR-30d-5p, hsa-miR-30e-5p, hsa-miR-3120-5p, hsa-miR-3162-3p, hsa-miR-3199, hsa-miR-325, hsa-miR-329-3p, hsa-miR-335-5p, hsa-miR-33a-5p, hsa-miR-340-3p, hsa-miR-3529-3p, hsa-miR-3609, hsa-miR-362-3p, hsa-miR-3622b-5p, hsa-miR-3646, hsa-miR-365a-5p, hsa-miR-365b-5p, hsa-miR-373-3p, hsa-miR-375-3p, hsa-miR-378a-3p, hsa-miR-3910,
hsa-miR-3923, hsa-miR-3941, hsa-miR-424-5p, hsa-miR-425-5p, hsa-miR-4262, hsa-miR-4279, hsa-miR-4292, hsa-miR-4306, hsa-miR-4308, hsa-miR-4446-5p, hsa-miR-4452, hsa-miR-4493, hsa-miR-4495, hsa-miR-4502, hsa-miR-4511, hsa-miR-451b, hsa-miR-4520-5p, hsa-miR-4521, hsa-miR-4531, hsa-miR-455-3p, hsa-miR-4644, hsa-miR-4661-3p, hsa-miR-4666a-5p, hsa-miR-4697-3p, hsa-miR-4720-5p,
hsa-miR-4722-3p, hsa-miR-4755-5p, hsa-miR-4768-5p, hsa-miR-4796-3p, hsa-miR-4799-3p, hsa-miR-4799-5p, hsa-miR-494-3p, hsa-miR-497-5p, hsa-miR-5006-3p, hsa-miR-510-3p, hsa-miR-5186, hsa-miR-5192, hsa-miR-519d-3p, hsa-miR-526b-3p, hsa-miR-543, hsa-miR-548ah-5p, hsa-miR-548at-5p, hsa-miR-548az-5p, hsa-miR-548n, hsa-miR-548o-3p, hsa-miR-548t-5p, hsa-miR-5588-5p, hsa-miR-562, hsa-miR-5689, hsa-miR-5697,
hsa-miR-603, hsa-miR-605-3p, hsa-miR-6126, hsa-miR-620, hsa-miR-625-3p, hsa-miR-633, hsa-miR-6727-3p, hsa-miR-6747-3p, hsa-miR-6778-3p, hsa-miR-6789-3p, hsa-miR-6791-5p, hsa-miR-6809-3p, hsa-miR-6814-5p, hsa-miR-6817-3p, hsa-miR-6827-3p, hsa-miR-6833-3p, hsa-miR-6838-5p, hsa-miR-6845-3p, hsa-miR-6873-3p, hsa-miR-6883-3p, hsa-miR-6887-3p, hsa-miR-7-5p, hsa-miR-7110-3p, hsa-miR-7114-3p, hsa-miR-769-5p,
hsa-miR-8052, hsa-miR-8073, hsa-miR-8485, hsa-miR-9-3p, hsa-miR-93-5p, hsa-miR-98-5p
